Relations of Homo sapiens GPR35 in curated interaction databases, through Pathway Commons

GPR35 interacts with ABHD14A (IntAct/BioGRID) [PMID 28298427]; ADGRB1 (IntAct/BioGRID) [PMID 28298427]; ADGRE5 (BioGRID) [PMID 33961781]; AGPAT5 (BioGRID) [PMID 33961781]; AIG1 (IntAct/BioGRID) [PMID 28298427]; APH1A (IntAct/BioGRID) [PMID 28298427]; ATP13A3 (BioGRID) [PMID 33961781]; ATP1A1 (IntAct/BioGRID) [PMID 28298427]; ATP1A3 (BioGRID) [PMID 33961781]; ATP2A3 (BioGRID) [PMID 33961781]; ATP2C1 (IntAct/BioGRID) [PMID 28298427]; ATP5F1A (BioGRID) [PMID 33961781]; ATP5F1B (IntAct/BioGRID) [PMID 28514442, 33961781]; ATP5F1C (BioGRID) [PMID 33961781]; ATP5IF1 (IntAct/BioGRID) [PMID 28514442, 33961781]; ATP5MC1 (BioGRID) [PMID 33961781]; ATP5MG (BioGRID) [PMID 33961781]; ATP5PB (BioGRID) [PMID 33961781]; ATP5PD (BioGRID) [PMID 33961781]; ATP9A (BioGRID) [PMID 33961781]; AUP1 (IntAct/BioGRID) [PMID 28298427, 33961781]; B3GAT3 (IntAct/BioGRID) [PMID 28298427]; B4GALT2 (IntAct/BioGRID) [PMID 28298427]; BNIP1 (IntAct/BioGRID) [PMID 28298427]; BRI3BP (BioGRID) [PMID 33961781].
GPR35 interacts with CANX (IntAct/BioGRID) [PMID 28298427]; CCL1 (BioGRID) [PMID 34407391]; CD81 (IntAct/BioGRID) [PMID 28298427]; CERS2 (BioGRID) [PMID 33961781]; CERS6 (BioGRID) [PMID 33961781]; CH25H (IntAct/BioGRID) [PMID 28298427]; CMTM3 (IntAct/BioGRID) [PMID 28298427]; CMTM6 (BioGRID) [PMID 33961781]; CRHR2 (IntAct/BioGRID) [PMID 28298427]; DAD1 (BioGRID) [PMID 33961781]; DERL2 (BioGRID) [PMID 33961781]; EI24 (BioGRID) [PMID 33961781]; ERGIC2 (BioGRID) [PMID 33961781]; ERGIC3 (IntAct/BioGRID) [PMID 28298427]; FAM241B (BioGRID) [PMID 33961781]; FITM2 (BioGRID) [PMID 33961781]; FLRT1 (IntAct/BioGRID) [PMID 28298427]; FTH1 (IntAct/BioGRID) [PMID 28298427]; GALNT1 (BioGRID) [PMID 33961781]; GHITM (IntAct/BioGRID) [PMID 28298427]; GJC2 (IntAct/BioGRID) [PMID 28298427]; GNA13 (BioGRID) [PMID 33961781]; GNAO1 (BioGRID) [PMID 26186194]; GOLGA5 (BioGRID) [PMID 33961781]; GPAT3 (BioGRID) [PMID 33961781].
GPR35 interacts with GPAT4 (BioGRID) [PMID 33961781]; GPR146 (IntAct/BioGRID) [PMID 28298427]; GPR161 (IntAct/BioGRID) [PMID 28298427]; GPRC5C (BioGRID) [PMID 33961781]; HLA-A (IntAct/BioGRID) [PMID 28298427]; KCNJ4 (IntAct/BioGRID) [PMID 28298427]; KDELR1 (IntAct/BioGRID) [PMID 28298427]; KDSR (BioGRID) [PMID 33961781]; KIAA2013 (BioGRID) [PMID 33961781]; KTI12 (IntAct/BioGRID) [PMID 26186194, 28514442, 33961781]; LGALS3 (IntAct/BioGRID) [PMID 26186194, 28514442, 33961781]; LNPK (BioGRID) [PMID 33961781]; LSS (IntAct/BioGRID) [PMID 28298427]; MCOLN1 (IntAct/BioGRID) [PMID 28298427]; MFSD3 (BioGRID) [PMID 33961781]; MSMO1 (IntAct/BioGRID) [PMID 28298427, 33961781]; MT-ND4 (BioGRID) [PMID 33961781]; NPC1 (IntAct/BioGRID) [PMID 28298427]; NSDHL (IntAct/BioGRID) [PMID 28298427]; OSTC (IntAct/BioGRID) [PMID 28298427]; OXA1L (BioGRID) [PMID 33961781]; PIGG (BioGRID) [PMID 33961781]; PIGU (BioGRID) [PMID 33961781]; PLD3 (IntAct/BioGRID) [PMID 28298427]; PLLP (IntAct/BioGRID) [PMID 28298427].
GPR35 interacts with PLXDC1 (IntAct/BioGRID) [PMID 28298427]; POTEE (IntAct/BioGRID) [PMID 26186194, 28514442, 33961781]; PPP1R3F (IntAct/BioGRID) [PMID 28298427]; PTDSS2 (BioGRID) [PMID 33961781]; RAB29 (BioGRID) [PMID 33961781]; RFT1 (BioGRID) [PMID 33961781]; RIGI (BioGRID) [PMID 32513696]; RNF5 (BioGRID) [PMID 33961781]; RTN3 (IntAct/BioGRID) [PMID 28298427, 33961781]; RTN4 (IntAct/BioGRID) [PMID 28298427]; RUSF1 (BioGRID) [PMID 33961781]; SACM1L (BioGRID) [PMID 33961781]; SCAMP2 (BioGRID) [PMID 33961781]; SCAMP3 (BioGRID) [PMID 33961781]; SCARB1 (IntAct/BioGRID) [PMID 28298427]; SDHD (IntAct/BioGRID) [PMID 28298427]; SELENOK (IntAct/BioGRID) [PMID 28298427]; SLC12A2 (BioGRID) [PMID 33961781]; SLC15A4 (IntAct/BioGRID) [PMID 28298427]; SLC19A2 (BioGRID) [PMID 33961781]; SLC2A1 (IntAct/BioGRID) [PMID 28298427]; SLC30A7 (BioGRID) [PMID 33961781]; SLC31A2 (IntAct/BioGRID) [PMID 28298427]; SLC33A1 (BioGRID) [PMID 33961781]; SLC37A1 (IntAct/BioGRID) [PMID 28298427].
GPR35 interacts with SLC37A4 (IntAct/BioGRID) [PMID 28298427]; SLC39A6 (BioGRID) [PMID 33961781]; SLC45A4 (IntAct/BioGRID) [PMID 28298427]; SLC8A2 (IntAct/BioGRID) [PMID 28298427]; SLC9A7 (IntAct/BioGRID) [PMID 28298427]; SPART (IntAct/BioGRID) [PMID 28298427]; STARD3NL (BioGRID) [PMID 33961781]; SURF4 (BioGRID) [PMID 33961781]; SYNGR2 (IntAct/BioGRID) [PMID 28298427, 33961781]; SYT11 (IntAct/BioGRID) [PMID 28298427]; TAP1 (BioGRID) [PMID 33961781]; TMBIM6 (BioGRID) [PMID 33961781]; TMCO1 (BioGRID) [PMID 33961781]; TMEM161A (IntAct/BioGRID) [PMID 28298427, 33961781]; TMEM186 (BioGRID) [PMID 33961781]; TMEM94 (IntAct/BioGRID) [PMID 28298427]; TNFRSF10B (BioGRID) [PMID 33961781]; TNPO3 (BioGRID) [PMID 33961781]; TSPAN7 (IntAct/BioGRID) [PMID 28298427]; TTYH3 (BioGRID) [PMID 33961781]; VDAC1 (BioGRID) [PMID 33961781]; VPS25 (IntAct/BioGRID) [PMID 28298427]; VTI1B (IntAct/BioGRID) [PMID 28298427]; YES1 (BioGRID) [PMID 26186194]; YIF1B (IntAct/BioGRID) [PMID 28298427, 33961781].
GPR35 interacts with YIPF3 (BioGRID) [PMID 33961781]; YIPF5 (BioGRID) [PMID 33961781]; YIPF6 (BioGRID) [PMID 33961781]; ZDHHC13 (BioGRID) [PMID 33961781]; ZDHHC17 (BioGRID) [PMID 33961781]; ZDHHC3 (IntAct/BioGRID) [PMID 28298427]; ZFAND1 (IntAct/BioGRID) [PMID 28298427].